vacuolar transport (GO:0007034)
Caenorhabditis elegans, WormEnrichr library GO Biological Process AutoRIF Predicted zscore

Set type: genes predicted for the term from their co-expression with genes already linked to it

Genes (200):
dab-1, sec-23, C01F1.6, mma-1, copa-1, rle-1, B0546.3, F13D2.1, dkf-2, lev-11, fln-1, azin-1, nuo-5, nep-2, cct-7, scyl-1, akap-1, ppk-3, vps-54, unc-116, pes-7, unc-13, rack-1, fbxl-3, gpdh-3,
ketn-1, aco-2, T19D12.6, mgl-2, Y39A1A.22, epg-3, erm-1, eelo-2, scav-2, hpo-11, gdh-1, plc-1, marc-6, pipp-4P, tsg-101, ampd-1, aakg-1, uso-1, ears-1, trak-1, hsp-1, hsp-6, cra-1, pyc-1, tub-2,
wars-1, vha-11, dlk-1, rskn-2, tat-5, agef-1, catp-7, klp-4, lin-41, tbc-14, dnbp-1, nkb-1, bris-1, T04A8.7, cogc-1, lim-9, gem-1, trpp-8, pph-5, Y71G10AR.4, tsn-1, camt-1, saeg-1, rde-12, mrp-1,
spl-3, C34F6.10, rabx-5, atp-1, lin-18, pkc-1, hir-1, ace-2, cnt-1, cyld-1, mtm-10, glt-4, rbc-2, nep-17, efr-3, tax-6, eat-6, Y37E3.17, dlst-1, pad-1, F46B6.6, mca-3, mrpl-45, bar-1, ifb-1,
dlat-1, rpl-4, pgm-2, pygl-1, acly-1, lfi-1, mon-2, tpi-1, rps-4, mars-1, kcc-2, nhl-2, tars-1, copg-1, mrps-30, kdin-1, farl-11, psme-4, egl-4, pifk-1A, tkt-1, copb-1, pod-2, K02F3.2, ncr-1,
esyt-2, hpo-27, cct-3, sec-24.1, Y41D4A.4, phkg-1, F59E12.16, K02D10.1, cest-26, chc-1, pgm-1, ZK121.2, gsy-1, hum-1, C15H9.4, nxf-1, gldi-2, klf-1, copb-2, lst-6, ctps-1, elo-3, egl-10, kcc-1, tre-2,
sec-16A.1, hpo-34, R148.3, gcy-28, epg-5, clh-5, ipgm-1, hrg-11.3, imph-1, gcn-1, unc-11, pitr-1, egl-8, ilcr-2, skn-1, hipr-1, gyf-1, enol-1, rme-8, unc-53, eat-17, F28C1.3, C32F10.8, itr-1, par-1,
hda-4, F44E7.4, ret-1, phka-1, pst-1, cdap-2, lec-1, pld-1, mpz-1, itx-1, dgk-5, Y53F4B.18, fce-1, unc-16, ogdh-1, kin-2, smp-2, rbc-1, Y54E2A.4, hxk-2, clu-1, ptpn-22, larp-1, ceh-18, dpf-5
